Organism: Homo sapiens
Source: MSigDB 2026.2.Hs, Human Phenotype Ontology

Members (8):
SETX ALDH18A1 ATXN1 ATXN2 FXN ABCD1 PRPS1 DARS2

Set: HP_ABNORMAL_SPINAL_CORD_WHITE_MATTER_MORPHOLOGY
Abnormal spinal cord white matter morphology. Any structural abnormality affecting the white matter of the spinal cord, including sensory tracts (dorsal columns) and motor tracts (corticospinal tracts). Abnormalities may involve myelin, axons, or tract organization and can result in sensory, motor, or autonomic deficits. []
Exact source: HP:0020029
